GMPS (Homo sapiens): relations recorded in curated interaction databases

GMPS interacts with AAR2 (BioGRID) [PMID 28515276]; ACE2 (BioGRID) [PMID 36057605]; ACSF2 (BioGRID) [PMID 31536960]; ADSS2 (BioGRID) [PMID 27684187]; AGO2 (IntAct/BioGRID) [PMID 26496610]; AGPAT2 (BioGRID) [PMID 21988832]; AHCY (BioGRID) [PMID 22939629, 35831314]; AIMP2 (BioGRID) [PMID 35546148]; ANG (IntAct) [PMID 28777577]; ANXA5 (BioGRID) [PMID 31536960]; APRT (BioGRID) [PMID 22939629]; AR (BioGRID) [PMID 35785414]; ARMC5 (BioGRID) [PMID 35687106]; AURKA (BioGRID) [PMID 32989298]; BABAM1 (IntAct/BioGRID) [PMID 19615732]; BAG1 (BioGRID) [PMID 34428256]; BAG5 (BioGRID) [PMID 32850835]; BAP1 (BioGRID) [PMID 35446349]; BMI1 (IntAct) [PMID 34316702]; BRCA1 (BioGRID) [PMID 26831064]; BRD4 (BioGRID) [PMID 31239290, 32416067, 35987950]; CCNF (BioGRID) [PMID 36114006]; CCS (BioGRID) [PMID 31536960]; CDC34 (BioGRID) [PMID 29564676]; CDC5L (IntAct/BioGRID) [PMID 20467437].
GMPS interacts with CFTR (IntAct) [PMID 36012204]; CHMP4C (BioGRID) [PMID 31586073]; CIC (BioGRID) [PMID 29844126]; COASY (BioGRID) [PMID 22863883]; COLGALT1 (BioGRID) [PMID 35831314]; CRY1 (BioGRID) [PMID 25756610]; CTPS1 (BioGRID) [PMID 26344197]; CTSB (BioGRID) [PMID 35831314]; CUL3 (IntAct/BioGRID) [PMID 21145461]; DCAF6 (BioGRID) [PMID 36688959]; DDA1 (IntAct/BioGRID) [PMID 20562859]; DDRGK1 (BioGRID) [PMID 32807901]; DDX3X (BioGRID) [PMID 34445801]; DDX5 (BioGRID) [PMID 26344197]; E2F1 (BIND) [PMID 12629508]; EFHD2 (BioGRID) [PMID 22863883]; EFTUD2 (BioGRID) [PMID 28515276]; EGLN3 (BioGRID) [PMID 26972000]; ENO2 (BioGRID) [PMID 22863883]; EP300 (BioGRID) [PMID 30110629]; ETHE1 (BioGRID) [PMID 31536960]; EZH2 (BioGRID) [PMID 36517590]; FBXO32 (BioGRID) [PMID 29142217]; FBXO6 (BioGRID) [PMID 22268729]; FDX2 (BioGRID) [PMID 31536960].
GMPS interacts with FN1 (IntAct/BioGRID) [PMID 19738201]; FOXA1 (BioGRID) [PMID 27926873]; GFUS (BioGRID) [PMID 22863883]; GGCT (BioGRID) [PMID 35831314]; GLO1 (BioGRID) [PMID 26344197]; GLRX3 (BioGRID) [PMID 32414791]; GLUL (BioGRID) [PMID 35831314]; GPX7 (BioGRID) [PMID 33961781]; GSK3B (BioGRID) [PMID 30711629]; GSTO1 (BioGRID) [PMID 31536960]; GTF2E2 (IntAct/BioGRID) [PMID 28514442, 33961781]; HAPSTR1 (BioGRID) [PMID 33660365]; HLA-B (IntAct) [PMID 17353931]; HLA-C (IntAct) [PMID 17353931]; HNRNPL (BioGRID) [PMID 28611215]; HNRNPM (BioGRID) [PMID 35831314]; HSPA8 (BioGRID) [PMID 32687490]; HSPB1 (BioGRID) [PMID 26344197]; IKBKE (IntAct) [PMID 17353931]; IMPDH1 (BioGRID) [PMID 26344197]; IMPDH2 (BioGRID) [PMID 26344197]; IRF2BP2 (BioGRID) [PMID 35831314]; ITGA4 (BioGRID) [PMID 22623428]; JUN (IntAct) [PMID 25609649]; KDM6B (BioGRID) [PMID 30224337].
GMPS interacts with KIF7 (IntAct/BioGRID) [PMID 26496610]; LRRK2 (IntAct) [PMID 31046837]; MAP1LC3A (IntAct) [PMID 20562859]; MAP1LC3B (IntAct) [PMID 20562859]; MCM2 (BioGRID) [PMID 25963833]; MDP1 (BioGRID) [PMID 28675297]; MOB3C (BioGRID) [PMID 37536630]; MTAP (BioGRID) [PMID 22863883]; MTPN (BioGRID) [PMID 33961781]; MYC (BioGRID) [PMID 29467282]; MYEF2 (BioGRID) [PMID 35831314]; NAA40 (BioGRID) [PMID 33916271]; NAXE (BioGRID) [PMID 31536960]; NBR1 (BioGRID) [PMID 33545068]; NIT2 (BioGRID) [PMID 31536960]; NR2C2 (BioGRID) [PMID 30463901]; NTRK1 (BioGRID) [PMID 25921289]; OTUB1 (IntAct) [PMID 26752685]; PAK2 (BioGRID) [PMID 35831314]; PAPSS2 (BioGRID) [PMID 35831314]; PARP1 (BioGRID) [PMID 35013556]; PAX6 (IntAct/BioGRID) [PMID 26496610]; PCK2 (BioGRID) [PMID 31536960]; PIH1D1 (BioGRID) [PMID 28515276]; PINK1 (BioGRID) [PMID 31300519].
GMPS interacts with PLEKHA4 (BioGRID) [PMID 31091453]; PLOD2 (BioGRID) [PMID 35831314]; PMPCA (BioGRID) [PMID 31536960]; PMPCB (BioGRID) [PMID 31536960]; PNP (BioGRID) [PMID 22863883]; PPA1 (BioGRID) [PMID 31536960]; PPM1G (IntAct/BioGRID) [PMID 27880917]; PPME1 (BioGRID) [PMID 22863883]; PPP6C (BioGRID) [PMID 27684187]; PRKAB1 (IntAct) [PMID 17353931]; PRKAG2 (IntAct/BioGRID) [PMID 20562859]; PRKN (BioGRID) [PMID 32929329, 35256949, 35509820]; PSMD5 (BioGRID) [PMID 22863883]; PSPC1 (BioGRID) [PMID 35831314]; PTP4A1 (BioGRID) [PMID 28675297]; RAB1A (BioGRID) [PMID 22863883]; RB1 (BIND) [PMID 12629508]; RBM39 (BioGRID) [PMID 28302793]; RCN1 (BioGRID) [PMID 22863883]; RECQL4 (BioGRID) [PMID 29229926]; RIGI (BioGRID) [PMID 32513696]; RIN3 (BioGRID) [PMID 32552912]; RMC1 (IntAct/BioGRID) [PMID 33144569]; RNF123 (BioGRID) [PMID 29676528]; RPIA (BioGRID) [PMID 26344197].
GMPS interacts with RUNX1 (BioGRID) [PMID 28533407]; SAR1B (BioGRID) [PMID 35271311]; SIRT7 (BioGRID) [PMID 22586326]; SLC25A1 (BioGRID) [PMID 27684187]; SNCA (BioGRID) [PMID 36634849]; SPDYE4 (IntAct) [PMID 35016035]; SPRTN (BioGRID) [PMID 33567341]; STIP1 (BioGRID) [PMID 33239621, 35831314]; STXBP2 (BioGRID) [PMID 35831314]; SUCLG1 (BioGRID) [PMID 31536960]; SUCLG2 (BioGRID) [PMID 31536960]; TCEAL1 (IntAct/BioGRID) [PMID 19615732]; TFRC (BioGRID) [PMID 35831314]; TGFB1 (BioGRID) [PMID 27684187]; TNRC6B (BioGRID) [PMID 24778252]; TP53 (BioGRID) [PMID 24462112, 33742136]; TPI1 (BioGRID) [PMID 31536960]; TRIM21 (BioGRID) [PMID 24462112, 32005234, 33742136]; TRIM33 (BioGRID) [PMID 36261009]; TRIM67 (BioGRID) [PMID 36215168]; UBE2M (BioGRID) [PMID 28581483]; UFL1 (BioGRID) [PMID 32807901]; UHRF2 (BioGRID) [PMID 27114453]; USP14 (BioGRID) [PMID 30425250]; USP7 (IntAct/BioGRID) [PMID 15749019, 19615732, 19834552, 24462112, 26046769, 26344197 and 5 more].
GMPS interacts with VCAM1 (IntAct/BioGRID) [PMID 19738201, 22623428]; ZNF16 (IntAct) [PMID 21874239]; ZRANB1 (BioGRID) [PMID 35944360].